nucleosome disassembly
Homo sapiens, miEAA, miRPathDB GO Biological process mature

microRNAs (9):
- hsa-let-7b-5p
- hsa-let-7c-5p
- hsa-miR-125b-5p
- hsa-miR-185-5p
- hsa-miR-18a-3p
- hsa-miR-296-3p
- hsa-miR-34a-5p
- hsa-miR-376a-2-5p
- hsa-miR-5681a
